Organism: Homo sapiens
Source: Enrichr library PFOCR Pathways 2023
Set type: genes read from a pathway figure of a published paper
Resource: https://pfocr.wikipathways.org/

Genes (10):
- RBL2 (RB transcriptional corepressor like 2)
- SYK (spleen associated tyrosine kinase)
- MDM2 (MDM2 proto-oncogene)
- PTEN (phosphatase and tensin homolog)
- BAD (BCL2 associated agonist of cell death)
- MTOR (mechanistic target of rapamycin kinase)
- TSC2 (TSC complex subunit 2)
- MCL1 (MCL1 apoptosis regulator, BCL2 family member)
- CD19 (CD19 molecule)
- EIF4E (eukaryotic translation initiation factor 4E)

Set: PMC6524185 F7
Study: PMC6524185
